Organism: Homo sapiens
Source: Harmonizome dataset Reactome Pathways 2024
Set type: pathway
Association: protein-pathway associations from curated pathways
Measurement: association by literature curation

Genes (74):
H2BC9 MYO1C TAF1A H2AB1 H2AZ2 RBBP7 POLR2H H2BC3 H2BC1 GATAD2B SMARCA5 H2AJ TBP POLR2L EHMT2 POLR1F TAF1C TAF1D H2BC12 MTA2 H2BC4 H2AC20 HDAC2 H2BC12L DEK
KAT2A POLR1G H2BC21 HDAC1 MTA3 H2AC4 POLR1H H3C8 CHD4 POLR1D MBD3 POLR1B H2AC18 RBBP4 ACTB GATAD2A TAF1B H2BC13 KAT2B SF3B1 POLR1E H2AC6 POLR2E H2BC26 MYBBP1A
H4C1 H2AX H3-3A GSK3B H2BC17 MTA1 H2BC11 H3C15 POLR1C POLR2K POLR1A H2BC15 DDX21 ERCC6 EP300 H2BC5 H2AC7 POLR2F BAZ1B H2BC14 H2AC14 TTF1 CHD3 CBX3

Set: Positive epigenetic regulation of rRNA expression
Link: https://reactome.org/PathwayBrowser/#/R-HSA-5250913
